Organism: Rattus norvegicus
Source: Gene Ontology annotations
Aspect: molecular function
Evidence codes: IBA biological aspect of ancestor; IEA electronic annotation; ISO sequence orthology

Genes annotated directly (1):
- Ccr7: enables, IBA; IEA; ISO

GO term: chemokine (C-C motif) ligand 21 binding
Binding to chemokine (C-C motif) ligand 21.
Identifier: GO:0035758
Synonyms: CCL21 binding
Parent terms: is a C-C chemokine binding
